# GO0005249 voltage gated potassium channel activity

Organism: Homo sapiens
Source: miEAA, miRWalk GO mature

microRNAs (19):
hsa-let-7b-5p, hsa-miR-1-3p, hsa-miR-101-3p, hsa-miR-103a-3p, hsa-miR-124-3p, hsa-miR-133a-3p, hsa-miR-133b, hsa-miR-148b-3p, hsa-miR-16-5p, hsa-miR-192-5p, hsa-miR-211-5p, hsa-miR-26b-5p, hsa-miR-324-5p, hsa-miR-335-5p, hsa-miR-361-3p, hsa-miR-375-3p, hsa-miR-7-5p, hsa-miR-9-5p, hsa-miR-92a-3p
